MEF2C (myocyte enhancer factor 2C)
Homo sapiens, ChEA3 tissue library, brain

Content: genes co-expressed with the factor in samples of this tissue

Co-expressed genes (300):
KCNC2, GABRB2, GRIN2A, NEGR1, IPCEF1, KCTD16, FRMPD4, CREG2, HLF, GABRA1, TMOD2, KCNQ5, SCN2A, RXFP1, KCNH5, CADM2, KCNMA1, PIK3R1, VSNL1, C11orf87, KCNS2, SV2B, SLC4A10, GRM5, SYT1,
PEX5L, PRKCB, MYO5A, GDA, NRXN1, DLGAP1, CBLN2, HIVEP2, PLCB1, CHN1, RGS7BP, TRHDE, FBXW7, STXBP5, CALM1, NAPB, HTR2A, AK5, SYT16, NECAB1, THRB, RGS4, KCNA2, KCNH1, RORB,
HCN1, DLG2, SORL1, ARHGAP20, REPS2, CDKL5, VSTM2A, SMARCA2, SERPINI1, DOCK3, ZNF365, SLC24A2, BRINP2, GLS, FRRS1L, SCN8A, KIAA1549L, STXBP5L, C1orf115, SPARCL1, PTPRT, ERICH3, GRIA2, PRKACB, GRIN2B,
RASGRF2, GABRG2, OPCML, UNC13A, KCNB1, PLPPR4, HS6ST3, CNTN1, SHC3, ATRNL1, NALCN, CHRM3, ANK2, KRT222, CHL1, SPTBN1, RAPGEF4, BTBD8, SCN1A, ATP2B2, AJAP1, NR3C2, KIF5C, CYRIA, EPS15,
PPFIA2, LONRF2, MRTFB, MYRIP, TAFA1, SYN2, OXR1, C1QL3, DCLK1, ENC1, PRKCE, NAP1L2, LMO3, NLK, RBFOX1, LRFN5, CAMK2A, SGTB, GABRA2, ITPR1, SERTM1, ADCY1, SNAP25, KALRN, GPRASP1,
IDS, LMO4, LDB2, TAFA2, HPCAL4, SAMD12, VXN, DOK6, GRIA3, PCLO, ADAM22, PHF24, OLFM1, DNAJC6, GUCY1A2, PREPL, ARFGEF3, JAKMIP1, TNR, CNKSR2, YWHAG, FMN1, ARHGEF9, GPM6A, PTER,
AKAP11, LNX1, OTOGL, MYCBP2, ACSL6, ARHGEF12, KIF3A, ATP9A, RGS7, ATXN1, SGIP1, CCDC85A, RIMS1, DNM3, LMBRD2, FUT9, LSAMP, PNMA2, ARHGAP26, PAK1, DOCK9, HSPA12A, ST8SIA3, GABRA4, MAP1A,
LRRK2, DIRAS2, SATB2, MAPK10, CPEB3, PDE2A, GABARAPL1, PSD3, KCNV1, UNC13C, CRACDL, GFOD1, SCN3B, HERC1, GUCY1B1, TTLL7, PPP3R1, TLN2, MAP2, SLC8A1, TACC1, SLC60A1, ARHGAP32, CACNB4, RAPGEF5,
GABBR2, SMIM43, DCAF6, SLC7A14, ZDHHC23, RAB3C, UNC80, TESPA1, TMEM132B, SVOP, ADGRB3, ZNF483, CHIC1, CTNNA2, MPPED1, B3GALT2, PPP2R2C, FREM3, GPR61, PURA, LRP1B, YWHAH, GABRG1, OPTN, ANK3,
MCHR2, OSBPL1A, ATP2B1, SULT4A1, PI4KA, CDK14, ATP6V1C1, NETO1, PPP3CB, NSF, RAB11FIP4, RTN3, PRNP, NRN1, AKT3, RYR2, NTRK3, KIAA0319, MICU3, PDE4DIP, STEAP2, SLC1A1, MAP3K5, GPR179, CLSTN2,
ADCY2, ASTN1, SPTAN1, SYP, FAM169A, TCEAL6, LRRC7, ANKS1B, STUM, LMTK2, MOAP1, LRRTM2, RAB27B, RAB6B, PDP1, CBLN4, CACNA2D1, CLVS2, DLGAP2, PDZD2, SLC2A13, INPP4A, RTN4, CLASP2, MBNL2,
PJA2, SYNE1, ADGRF5, CSRNP3, EFR3A, MTURN, ZNF25, VPS13D, FAM81A, TRIM2, ERC2, MEPE, PCDHGC5, RASGRF1, ATP2B3, PCDH9, PRKAR1A, VIP, TLCD4, DIO2, HTR1F, BMPR2, SNAP91, BRINP1, NGEF
